PMC5762897-41598 2017 18610 MOESM5 ESM.xlsx-MDA-MB-231 Versus SUM159-SUM159 MDA-MB-231 Up-Regulated Overlap
Homo sapiens, Enrichr library Rummagene signatures

Study: PMC5762897
Set type: gene sets mined from supplementary tables of open-access papers
Resource: https://rummagene.com/

Labelled up (82):
FOXN3, NADK2, RUMY2, ATP8B1, TGM2, MT1X, KRT7, TGFBI, POP1, CCDC80, EFNB2, DUSP7, ZFP36L2, COL4A2, PMEPA1, UBAP2, ST3GAL4, FSTL3, TUBA4A, UTP20, KNL1, CEP128, PER1, PRKAR2A, SLC7A2,
SLC29A1, PROSER2, LIMS1, TMED8, NUAK1, THBS1, GNPNAT1, DMBT1, PRR11, NRP2, PARP2, GHRL, GALNT10, RUMY3, GRPEL1, KPNA3, RUMY4, STEAP3, ATOX1, PHLDB1, PTPRF, RUMY1, TNS1, TSHZ1, AKAP12,
TCHP, CCBE1, SNAI2, TPM1, NEIL2, MT2A, MARCKSL1, HSF2BP, RRP1B, SLC35G1, SERPINE1, ATG4C, EDN1, GADD45B, ZNF106, COL4A1, NFIA, SMC2, NT5DC2, SPRYD7, FKBP5, KLHL18, SHROOM2, ADAM19, NSRP1,
MMD, LAMB3, SPDL1, RWDD1, NOL10, NUP205, RGS2
